Organism: Rattus norvegicus
Source: miEAA, miRWalk GO mature

microRNAs (11):
rno-miR-124-3p rno-miR-125a-5p rno-miR-132-3p rno-miR-133a-3p rno-miR-133b-3p rno-miR-290 rno-miR-292-5p rno-miR-29b-3p rno-miR-30c-5p rno-miR-338-3p rno-miR-664-3p

microRNA set: GO0001968 fibronectin binding
